microRNA set: Ragulator complex (GO:0071986)
Species: Mus musculus
Database: miEAA, GO Annotations indirect mature

microRNAs (3):
mmu-miR-878-3p mmu-miR-489-3p mmu-miR-425-5p
